Disease: Nervous System, Organic Arsenic Poisoning
Species: Homo sapiens
Database: DisGeNET, curated associations
UMLS: C0274862
Class: Injury or Poisoning

Associated genes (62):
- AQP9 (aquaporin 9): score 0.30; CTD; 1 papers
- CD44 (CD44 molecule (IN blood group)): score 0.30; CTD; 1 papers
- CRP (C-reactive protein): score 0.30; CTD; 1 papers
- ERCC1 (ERCC excision repair 1, endonuclease non-catalytic subunit): score 0.30; CTD; 1 papers
- ERCC3 (ERCC excision repair 3, TFIIH core complex helicase subunit): score 0.30; CTD; 1 papers
- ERCC4 (ERCC excision repair 4, endonuclease catalytic subunit): score 0.30; CTD; 1 papers
- GOLGA4 (golgin A4): score 0.30; CTD; 1 papers
- CXCL2 (C-X-C motif chemokine ligand 2): score 0.30; CTD; 1 papers
- CXCL3 (C-X-C motif chemokine ligand 3): score 0.30; CTD; 1 papers
- HSPA1B (heat shock protein family A (Hsp70) member 1B): score 0.30; CTD; 1 papers
- ID2 (inhibitor of DNA binding 2): score 0.30; CTD; 1 papers
- IL1A (interleukin 1 alpha): score 0.30; CTD; 1 papers
- IL1B (interleukin 1 beta): score 0.30; CTD; 1 papers
- IL1RN (interleukin 1 receptor antagonist): score 0.30; CTD; 1 papers
- INPP5A (inositol polyphosphate-5-phosphatase A): score 0.30; CTD; 1 papers
- KCNJ2 (potassium inwardly rectifying channel subfamily J member 2): score 0.30; CTD; 1 papers
- KRT10 (keratin 10): score 0.30; CTD; 1 papers
- MT1A (metallothionein 1A): score 0.30; CTD; 1 papers
- MTHFR (methylenetetrahydrofolate reductase): score 0.30; CTD; 1 papers
- GADD45B (growth arrest and DNA damage inducible beta): score 0.30; CTD; 1 papers
- NDUFB8 (NADH:ubiquinone oxidoreductase subunit B8): score 0.30; CTD; 1 papers
- PNP (purine nucleoside phosphorylase): score 0.30; CTD; 1 papers
- NR4A2 (nuclear receptor subfamily 4 group A member 2): score 0.30; CTD; 1 papers
- PDE4B (phosphodiesterase 4B): score 0.30; CTD; 1 papers
- PFKFB3 (6-phosphofructo-2-kinase/fructose-2,6-biphosphatase 3): score 0.30; CTD; 1 papers
- PTX3 (pentraxin 3): score 0.30; CTD; 1 papers
- RFX3 (regulatory factor X3): score 0.30; CTD; 1 papers
- RGS1 (regulator of G protein signaling 1): score 0.30; CTD; 1 papers
- ATXN7 (ataxin 7): score 0.30; CTD; 1 papers
- CCL4 (C-C motif chemokine ligand 4): score 0.30; CTD; 1 papers
- CCL20 (C-C motif chemokine ligand 20): score 0.30; CTD; 1 papers
- SFPQ (splicing factor proline and glutamine rich): score 0.30; CTD; 1 papers
- SKIL (SKI like proto-oncogene): score 0.30; CTD; 1 papers
- SOD2 (superoxide dismutase 2): score 0.30; CTD; 1 papers
- SRP68 (signal recognition particle 68): score 0.30; CTD; 1 papers
- SSBP1 (single stranded DNA binding protein 1): score 0.30; CTD; 1 papers
- TRAPPC10 (trafficking protein particle complex subunit 10): score 0.30; CTD; 1 papers
- TNF (tumor necrosis factor): score 0.30; CTD; 1 papers
- TNFAIP6 (TNF alpha induced protein 6): score 0.30; CTD; 1 papers
- TP53 (tumor protein p53): score 0.30; CTD; 2 papers
- UBE2E1 (ubiquitin conjugating enzyme E2 E1): score 0.30; CTD; 1 papers
- PIAS1 (protein inhibitor of activated STAT 1): score 0.30; CTD; 1 papers
- USO1 (USO1 vesicle transport factor): score 0.30; CTD; 1 papers
- IER3 (immediate early response 3): score 0.30; CTD; 1 papers
- USP13 (ubiquitin specific peptidase 13): score 0.30; CTD; 1 papers
- CCRL2 (C-C motif chemokine receptor like 2): score 0.30; CTD; 1 papers
- CD83 (CD83 molecule): score 0.30; CTD; 1 papers
- MINPP1 (multiple inositol-polyphosphate phosphatase 1): score 0.30; CTD; 1 papers
- AKAP9 (A-kinase anchoring protein 9): score 0.30; CTD; 1 papers
- ZNF267 (zinc finger protein 267): score 0.30; CTD; 1 papers
- N4BP2L2 (NEDD4 binding protein 2 like 2): score 0.30; CTD; 1 papers
- RUFY3 (RUN and FYVE domain containing 3): score 0.30; CTD; 1 papers
- TNIK (TRAF2 and NCK interacting kinase): score 0.30; CTD; 1 papers
- TRA2A (transformer 2 alpha homolog): score 0.30; CTD; 1 papers
- SOX18 (SRY-box transcription factor 18): score 0.30; CTD; 1 papers
- ZFAND6 (zinc finger AN1-type containing 6): score 0.30; CTD; 1 papers
- ZNF331 (zinc finger protein 331): score 0.30; CTD; 1 papers
- PELI1 (pellino E3 ubiquitin protein ligase 1): score 0.30; CTD; 1 papers
- AS3MT (arsenite methyltransferase): score 0.30; CTD; 2 papers
- TAF1D (TATA-box binding protein associated factor, RNA polymerase I subunit D): score 0.30; CTD; 1 papers
- MIR145 (microRNA 145): score 0.30; CTD; 1 papers
- CCL3L3 (C-C motif chemokine ligand 3 like 3): score 0.30; CTD; 1 papers
